# low-density lipoprotein receptor particle metabolic process

Organism: Mus musculus
Source: Gene Ontology annotations
Aspect: biological process
Evidence codes: IDA direct assay

The chemical reactions and pathways involving low-density lipoprotein receptors.

Genes annotated directly (1):
- Pcsk9 (proprotein convertase subtilisin/kexin type 9): acts upstream of or within, IDA (occurs in liver) PMID:17242417

Identifier: GO:0032799
Synonyms: LDL receptor metabolic process; low-density lipoprotein receptor metabolic process; low-density lipoprotein receptor metabolism
Parent terms: is a receptor metabolic process
Child terms with annotated genes: low-density lipoprotein particle receptor catabolic process (1)
